Gene set: PMC6996832-pone.0228590.s007.xlsx-Double KD Up-Regulated TFs-Unnamed 1
Species: Homo sapiens
Database: Enrichr library Rummagene signatures
Study: PMC6996832
Set type: gene sets mined from supplementary tables of open-access papers
Resource: https://rummagene.com/

Labelled up (143):
AEBP1, AHDC1, AHR, AKAP8L, AKNA, ARID3A, ARID5A, ATF3, ATF5, BCL11A, BCL6, BHLHA15, BHLHE40, BHLHE41, BMAL1, CEBPD, CREB1, CREB3L1, CREB5, CREBL2, CREM, CXXC4, DLX2, E2F5, EEA1,
EGR1, ELF3, ELK3, EPAS1, ESRRG, ETV1, ETV4, ETV5, EVX1, FEV, FEZF1, FOS, FOSB, FOSL2, FOXB2, FOXC1, FOXO1, FOXP1, FOXP2, GABPA, HAND1, HBP1, HIF1A, HIVEP1, HMGA1,
HMGA2, HMGN3, HOMEZ, HOXA1, HOXA13, HOXB7, HOXB8, IKZF2, IKZF5, IRF7, IRX5, JAZF1, JUN, JUNB, JUND, KDM5B, KLF2, KLF4, KLF5, KLF6, LEF1, MAFF, MBD2, MBNL2, MEF2D,
MITF, MXD1, MXD4, MYPOP, NACC2, NFE2L1, NKX2-8, NKX6-1, NPAS2, NR1H4, NR2F1, NR2F2, NR4A2, NR4A3, OTX1, PAX8, PBX3, RARA, RELA, RFX3, RORC, SATB1, SIX2, SKIL, SOX5,
SOX9, SP110, SPDEF, STAT3, TBX2, TERF1, TFAP2A, TFCP2L1, THAP1, THAP2, TWIST1, YBX1, ZBTB21, ZBTB25, ZBTB4, ZBTB47, ZFPM1, ZIC2, ZIC5, ZMAT1, ZNF117, ZNF213, ZNF25, ZNF267, ZNF385A,
ZNF414, ZNF467, ZNF490, ZNF503, ZNF595, ZNF644, ZNF654, ZNF708, ZNF716, ZNF718, ZNF726, ZNF728, ZNF732, ZNF777, ZNF827, ZNF865, ZNF90, ZSCAN18
